microRNA set: GO0015277 kainate selective glutamate receptor activity
Species: Homo sapiens
Database: miEAA, miRWalk GO mature

microRNAs (7):
- hsa-miR-26b-5p
- hsa-miR-196a-5p
- hsa-miR-181b-5p
- hsa-miR-186-5p
- hsa-miR-335-5p
- hsa-miR-484
- hsa-miR-192-5p
